GO term: ribosome biogenesis
Species: Candida albicans SC5314
Database: Gene Ontology annotations
Description: A cellular process that results in the biosynthesis of constituent macromolecules, assembly, and arrangement of constituent parts of ribosome subunits; includes transport to the sites of protein synthesis.
Identifier: GO:0042254
Synonyms: ribosome biogenesis and assembly
Parent terms: is a ribonucleoprotein complex biogenesis
Child terms with annotated genes: ribosomal subunit export from nucleus (11); rRNA processing (139); ribosome assembly (21); ribosomal large subunit biogenesis (57); ribosomal small subunit biogenesis (62)
Aspect: biological process
Evidence codes: IBA biological aspect of ancestor; IEA electronic annotation; IGI genetic interaction; ISS sequence or structural similarity

Genes annotated directly (2):
- NEP1 (18S rRNA pseudouridine methyltransferase): acts upstream of or within, IGI with SGD:S000004176 PMID:11935223; ISS PMID:11935223
- UBI3 (ubiquitin-ribosomal 40S subunit protein S31 fusion protein): acts upstream of or within, IGI with SGD:S000004157 PMID:11054822

Genes annotated directly: acts upstream of or within, IEA (10):
- CAALFM_C405330CA (uncharacterized protein)
- GAR1 (H/ACA snoRNP pseudouridylase subunit)
- NOP10 (snoRNP complex protein)
- PES1 (mRNA-binding ribosome synthesis protein)
- RCL1 (rRNA-processing endoribonuclease)
- RPL82 (60S ribosomal protein eL8)
- RPL8B (60S ribosomal protein eL8)
- RPP0 (60S ribosomal protein uL10)
- RRS1 (Rrs1p)
- SNU13

Genes annotated directly: involved in, IBA (5):
- CAALFM_C112680WA (ribosome biosynthesis protein)
- CAALFM_C304370CA (uncharacterized protein)
- CAALFM_CR04110WA (RNA-binding snoRNP assembly protein)
- DBP7 (putative ATP-dependent RNA helicase)
- RIX7 (putative AAA family ATPase)

Further genes annotated to more specific terms (167):
CAALFM_CR10260WA, CAALFM_C203000CA, MDN1, UTP15, CAALFM_C107570CA, CAALFM_CR03940WA, TSR2, CRM1, WAL1, CSI2, CAALFM_C403740WA, CAALFM_C104040CA, DCR1, CAALFM_C406950WA, RPL37B, CAALFM_CR04170WA, CAALFM_C204120CA, CAALFM_C406210CA, RPL5, CAALFM_C204820WA, UTP13, BMS1, SNU66, CAALFM_C306390WA, RPS28B,
UTP4, CAALFM_C110950CA, SDA1, CAALFM_C305860CA, CAALFM_C101160CA, CAALFM_CR10630WA, LAS1, RPS27, GSP1, ERB1, RIB2, CAALFM_C703400CA, LSM6, RPL35, CAALFM_CR10470CA, REX3, TSR1, CAALFM_CR08410WA, CAALFM_CR07310WA, RPS19A, DIM1, NOP14, CAALFM_C202710CA, CAALFM_C305160CA, NUP82,
RPL14, RPF1, HCA4, BUD22, CAALFM_C110880WA, CAALFM_C205710CA, CAALFM_C109710CA, CAALFM_C208180CA, NOP1, CAALFM_C306370CA, CAALFM_C504840CA, CAALFM_C204570WA, PWP2, CDL1, RPL7, DBP8, CAALFM_C602230WA, CAALFM_C205750WA, UTP22, CAALFM_C502070CA, NIP7, RIA1, CAALFM_C207040WA, CAALFM_C209660WA, POP3,
CAALFM_C306160CA, RPS12, YTM1, MRT4, SAS10, CAALFM_CR06840WA, POP4, HAS1, CAALFM_C209160WA, ECM1, CAALFM_CR00460CA, DBP3, YST1, CAALFM_C405650WA, CAALFM_CR04140WA, UTP18, CAALFM_C200410CA, RRP15, MTR2, DBP2, BUD23, HIT1, CAALFM_C400740WA, CAALFM_C107960WA, CAALFM_C405230CA,
RPS16A, LTV1, CAALFM_CR04240CA, CAALFM_C302040CA, DSE1, IMP4, CAALFM_CR06450WA, CAALFM_C105720WA, CHR1, REI1, SOF1, CAALFM_C504910WA, NHP2, CAALFM_C602380WA, CAALFM_C302840WA, IPI3, CAALFM_CR07030CA, RPS14B, CAALFM_C208840WA, NMD3, RPS21B, RPS27A, CAALFM_CR03200CA, RLP24, SGD1,
NOG1, RPP1, CAALFM_CR07080WA, CAALFM_C602250WA, CAALFM_C114080WA, SPB1, MAK16, SSF1, MTG1, NSA2, DIP2, SNR52, RRP42, CAALFM_C702930CA, RPF2, CAALFM_C302350WA, NOP6, UTP5, NSA1, RPS9B, CAALFM_C504480CA, CAALFM_C110970WA, CAALFM_C107090CA, HBR3, CAALFM_C209920WA,
NOC2, CAALFM_CR02030CA, CAALFM_C104710CA, ENP1, RPS13, RMP1, CAALFM_C110620WA, CAALFM_C405010WA, JIP5, CAALFM_C106540CA, RIO2, RPS7A, UTP21, CAALFM_CR08590WA, RRP6, CAALFM_CR09740WA, ENP2
